Organism: Caenorhabditis elegans
Source: Gene Ontology annotations
Aspect: cellular component
Evidence codes: IDA direct assay

Genes annotated directly (13):
- cwp-5 (Coexpressed With Polycystins): located in, IDA PMID:20223935
- dgk-1 (Diacylglycerol kinase): located in, IDA PMID:10677040
- gcy-28 (Receptor-type guanylate cyclase gcy-28): located in, IDA PMID:18817734
- msd-1 (MSP domain-containing protein): located in, IDA (part of sperm) PMID:15975936
- msd-2 (MSP domain-containing protein): located in, IDA (part of sperm) PMID:15975936
- msd-3 (MSP domain-containing protein): located in, IDA (part of sperm) PMID:15975936
- msd-4 (MSP domain-containing protein): located in, IDA (part of sperm) PMID:15975936
- rack-1 (Small ribosomal subunit protein RACK1): located in, IDA PMID:21124943
- rsbp-1 (Abi_C domain-containing protein): located in, IDA PMID:19923320
- stn-2 (PDZ domain-containing protein): located in, IDA PMID:18791240
- strd-1 (STE20-related kinase adapter protein strd-1): located in, IDA PMID:20023164
- tir-1 (ADP-ribosyl cyclase/cyclic ADP-ribose hydrolase;NAD(+) hydrolase tir-1;Sterile alpha and TIR motif-containing protein 1): located in, IDA PMID:23505381
- unc-16 (JNK-interacting protein): located in, IDA PMID:11738026

Further genes annotated to more specific terms (210):
aak-2 abi-1 akt-1 apl-1 aqp-6 arr-1 asna-1 atg-13 bec-1 bicd-1 cam-1 casy-1 cat-2 cccp-1 ccpp-1 ced-10 ced-3 ced-9 cha-1 che-12 che-6 cho-1 cil-7 cng-1 cng-2
cni-1 daf-11 daf-18 daf-2 daf-9 dat-1 ddr-1 ddr-2 dkf-1 dlk-1 dmd-3 dmsr-1 dyf-3 dyf-5 dyf-6 ebax-1 efn-4 egl-21 egl-36 egl-47 egl-8 elp-1 elpc-1 elt-1 enu-3.1
enu-3.2 enu-3.3 enu-3.5 enu-3.6 fbxl-1 fer-1 flp-14 flp-17 gcy-12 gcy-35 gcy-36 gcy-9 glr-1 gpa-1 gpa-13 gpa-2 gpa-3 gpa-5 gpa-6 gpb-2 gur-3 hen-1 hmit-1.2 hmit-1.3 hot-2
hot-3 hot-4 hot-5 hot-8 hot-9 ida-1 ift-20 inpp-5K inx-19 ire-1 irk-1 jkk-1 jnk-1 kcnl-1 kcnl-2 kcnl-3 kcnl-4 kel-8 kin-10 kin-3 klp-4 klp-6 kpc-1 kvs-4 lag-2
lect-2 let-92 lev-1 lgc-55 lgg-1 lin-10 lite-1 lnp-1 lov-1 lrk-1 maco-1 madd-2 mak-2 maph-1.1 maph-1.2 maph-1.3 mapk-15 max-2 mec-10 mec-12 mec-15 mec-18 mec-7 mig-10 mig-13
mod-1 mps-1 msi-1 nape-1 nape-2 ncs-1 nfyb-1 nfyc-1 nipa-1 nlp-12 npr-1 nrsn-1 nsy-1 odr-10 odr-3 osm-10 osm-3 osm-6 pag-3 pak-1 pat-3 pat-6 pcm-1 pdk-1 pdr-1
pef-1 pkc-2 pkd-2 plr-1 ptrn-1 qui-1 rab-1 rab-10 rab-28 rab-6.1 rab-6.2 rhgf-1 ric-3 rig-6 rsks-1 rund-1 seb-3 selt-1.2 shw-1 shw-3 snet-1 snf-10 snf-11 sphk-1 srb-12
srb-13 srb-16 srb-3 srb-5 srd-23 sru-38 srx-43 stau-1 stim-1 sup-1 tac-1 tax-6 tdc-1 tmc-1 trpa-1 trx-1 ttll-11 ttx-3 ubc-25 uev-1 unc-104 unc-29 unc-31 unc-43 unc-51
unc-64 unc-69 unc-76 unc-8 usp-46 vha-5 vps-35 vps-52 vps-53 wrk-1

GO term: cell body
The portion of a cell bearing surface projections such as axons, dendrites, cilia, or flagella that includes the nucleus, but excludes all cell projections.
Identifier: GO:0044297
Synonyms: cell soma
Parent terms: is a cellular anatomical structure
Child terms with annotated genes: neuronal cell body (210); cell body membrane (17)
